Organism: Homo sapiens
Source: GTRD 20.06 (part 3 of 8)
Method: at least one ChIP-seq meta-cluster of the factor in the promoter, -1000 to +100 bp from the transcription start site

Bound genes, continued:
RPL23, DCLK2, GFOD3P, RN7SL812P, LOC105377862, ASXL1, AC022146.2, FBXL16, RNU4-40P, AC019257.2, FN3KRP, MIR608, AC103925.1, HS6ST2, LINC01736, TCF15, DCBLD1, DNAJC17, LINC01919, MRS2, PLEKHM3, TET2, ENSG00000264070, RAD51AP2, ABCB8,
NECAB2, ENSG00000228477, RDM1P5, KRT13, MAB21L2, HADHB, AC099508.1, LINC02846, LINC01029, FRG1CP, SMARCE1, BSCL2, CCDC88A, VSIG10L, NUDT5, CACHD1, TRIDDENT, SETD6, CNIH2, MUC3A, CROT, DBI, AF111167.1, ICE1, TMEM179B,
NXPH3, RNU2-5P, APH1A, AC055811.3, ENSG00000248092, DYNC1I2, PITX1, GOLPH3L, TRAJ48, HARBI1, TAX1BP1-AS1, KIAA0232, CXorf58, ENSG00000255159, VWA5A, KLHL24, CARD19, DMAC2L, CNOT2, RPL38, AC005342.1, C19orf12, BUD23, KALRN, XG,
CWF19L1, ENSG00000215380, THSD1, C2, ENSG00000271119, LINC02268, ZFP64, PFKM, ADCY5, AC092112.1, HEMGN, FGF18, KIDINS220, CALHM6, ENSG00000273618, KRTAP5-14P, STAT5B, PRPF40A, ENSG00000199218, MESP2, FAM156A, ARHGEF26, PIDD1, ACTR10, TRAJ25,
TMSB10, LINC02293, RNU6-1276P, PKN3, RGS9BP, LINC01788, AC087477.5, AC010551.2, ATR, FMO1, GNAI2, OTUD3, AOPEP, LOC101927511, RAG1, AC008957.3, NCLN, NFE4, SMARCD2, TRIM64DP, NEO1, PXMP2, RBM33, RO60, GGH,
SETD9, RNA5SP283, ZNF514, LARP1B, ITFG2-AS1, IER3, ZNF470, ARHGAP44-AS1, MCEE, TLCD4, PROZ, ENSG00000259595, GRAMD1C, SOX9-AS1, CTDSP2, EHMT2, MSH4, PRDM11, SNORA10, EGFLAM-AS4, GABPB2, ART1, GLRX5, INTS7, SNORA73A,
ENSG00000200084, ZFAND6, IQCH-AS1, ANO7, LRRC9, NPW, FOXC1, NELFCD, PDCD6IP, AP003500.1, THAP10, RAB34, MIR3192, HGS, PTGES2-DT, H2AC13, AC011912.1, TP53RK, DNAH12, VPS37C, BX323046.1, MACROD2, ENSG00000235717, SBNO1, ZNF714,
AC145207.2, ANKRD11, C11orf58, TUBE1, ATP5F1C, GTF3C5, AC099788.1, MIR365BHG, ZNF646, AL353052.1, DDX6, LOC105370921, HESX1, ENSG00000279491, TRPC6P7, C14orf93, LOC124900296, AL035701.1, CYTIP, SAFB, ENSG00000269019, PDHA1, AL035071.2, LPCAT2, MYLIP,
RHBDF1, ATP6V1D, ATP2C2, CDK5RAP2, ENSG00000258677, ENSG00000231793, AC108134.2, ENSG00000258474, FRMD6, IKZF3, MICB, AMMECR1, MPP4, DDAH2, NCEH1, LAMTOR1, ADRA2C, LCDR, RPS24, AGGF1, ADCY9, PGD, SLC52A2, RBBP6, ENSG00000271443,
AP1AR, ITPRIP, CEP250, AL132711.1, AL139424.1, ZNF135, ATP1A1, LOC101929494, RFKP3, AC078852.2, MCFD2, ENSG00000257649, ENSG00000228506, AC138207.4, PTPN18, KIF1A, RAB30, FAM193A, LRRIQ3, AC138466.1, SNX24, ENSG00000277602, SOX2-OT, CYC1, PRDM8,
MT-TM, RPL17P39, AZIN1, ISCA1, CENPBD1P, MIR5190, HBEGF, ARG2, HAX1, C6orf120, ENSG00000251508, C7orf25, GNL3, SLITRK4, MYO1H, SLC68A1, SPATA41, TRIM11, LOC101929227, NAT14, MINDY4, CDPF1, LOC105374524, NOPCHAP1, LOC102723944,
RNF149, SACK1A, LMX1B-DT, ZNF558, SKIL, AC012615.4, NDUFS5, ENSG00000253669, ZNF569, LYRM2, ENSG00000225422, AC115102.1, PDE4B, PASK, ENSG00000227911, ENSG00000227775, KCND3-AS1, MIR4452, SCAMP2, ENSG00000255508, PRPF39, PHF1, ACOX3, FKBP5, ZZEF1,
BCL2L13, HIKESHI, MANF, TSR2, ESRP2, PLEKHA8, SNCAIP-AS3, NBDY, RAB3D, SLC13A3, PRR14L, ITGB8, LOC100287148, ZNF702P, THNSL2, HS1BP3, NTAQ1, DAXX, TXNL4B, PISD, ENGASE, TMEM161A, UBE2T, TVP23C-CDRT4, NDUFS3,
LINC01140, LOC112268198, MXD1, PDE2A-AS1, PRH1-PRR4, ENSG00000283580, KDM4A, PTPRM, ENSG00000280096, TXNDC15, AC090409.1, ARPC2, GMEB2, CLSPN, PTK2B, BRD4, RILP, ENSG00000258082, EID3, EIF2AK3-DT, HEYL, ENSG00000226683, AKTIP, UBE2E3, SMG6,
H2AX, TNFRSF21, UNC13A, LMF1, TOPORS, ENSG00000255236, FGF23, TSPOAP1, NOVA1, ENSG00000226441, AC114488.3, AC012645.4, RNF217, NQO1, LY6G5C, RNU6-483P, ACVRL1, SAMD10, CDCA8, RRM2B, LINC02074, TRPM4, BMERB1, C1orf174, OIP5-AS1,
RIPK1, ENDOD1, ITGB5, SLC25A46, CLSTN1, BDH1, MIR548A3, MRPS30-DT, THAP9-AS1, ENSG00000272931, UBFD1, FNIP1, ENSG00000260526, UTP23, MCM7, ENSG00000251450, SNORD4B, EXOSC7, SNORD41, RPS15AP29, NBN, PANK1, ZUP1, CDC25B, SMAD1,
ZNF225-AS1, ANKRD26, RPP21, MPHOSPH10, PC, ENSG00000279579, CYP4F3, GIP, DOCK2, SNORA14B, AL138760.1, SBF1, MPHOSPH8, CTSZ, LINC02798, AP2M1, ZNHIT2, RASAL2-AS1, FAP, RIMOC1, RNU6-1204P, RN7SKP114, AIMP2, TMEM216, DEPDC7,
MIR4799, PLGRKT, SLC8B1, E2F1, RTCA, MIR148A, TBL2, AL513320.1, ANAPC10, ENSG00000272888, RNU1-93P, LINC02482, ENSG00000277142, ANK3, SNORA9B, CDCA5, ENSG00000270433, ZNF763, ALMS1, ANKRD33BP1, STAM, RNU5E-10P, MAFA, KASH5, GPAT4,
RBM7, PVT1, PTPRD-DT, ENSG00000236333, NAA25, AKAP14, SCAP, LOC100533670, C1QBP, RPL36AP14, EIF3E, DAP3, SYNGAP1, AZIN2, MRPL39, ENSG00000227034, ZNF280C, ENSG00000232912, LFNG, ZNF35, ENSG00000283554, ENSG00000235790, THAP2, LPCAT3, SOCS7,
SPDL1, PEG10, PRR4, ENSG00000258086, RAB5C, USP33, CRELD2, CPSF7, PRELID3BP5, LRP6, COPB1, SNORD34, MTA2, ANKRD12, C11orf65, SWAP70, ZIM2, ENSG00000263050, NUSAP1, TMCO1, ENSG00000283269, CENPX, SACS, PEDS1, AC018926.2,
AP001453.1, AC006058.3, MIR4727, ENSG00000226240, AC009902.3, FGF1, ENSG00000241859, ENSG00000233509, ENSG00000166272, EEF1A1P34, POLR3C, MIF, PI4KA, LOC124905119, ENSG00000267583, SHKBP1, SPATA17, RNU1-103P, WDR7, LRRC28, SLC33A2, STUM, H3P32, ENSG00000257545, RGS3,
AC023137.1, GARIN5A, LOC100421259, ARHGAP40, ENSG00000280530, AKR1D1, LINC02593, AC092171.4, SULF1, ENSG00000105889, PITRM1-AS1, LINC01609, GYPE, SNORD58A, CAAP1, UQCC1, PHACTR2, BBOF1, TST, LOC100289230, LOC105370941, SAMM50, RNU6-92P, ESRP1, MTCH2,
REC114, PTPRK, KAT2A, ENSG00000279415, EPB41L4A, OFD1, NOL4, TEAD1, PIGW, ENSG00000159239, MAP3K6, GNG5, AP005329.3, DCLRE1C, PFDN4, TMEM132D, MOK, UQCRC2, ENSG00000252690, C14orf39, ENSG00000232874, OR51B5, DUSP14, AC008080.3, FANCG,
ENSG00000213888, SLA, AC013394.1, NOC2L, B4GALNT4, SMARCAD1-DT, TTC1, GNPDA1, NFKBIL1, AC011477.2, ENSG00000283366, ATP5PO, AC022182.1, KCNQ1OT1, BICD1-AS1, ENSG00000250600, ENSG00000229204, SH3D19, ENSG00000267168, ZSWIM8, WDPCP, HEXIM2, GCK, AL355300.1, BTG3-AS1,
PHKA2, VDAC1P13, BCLAF1, LLGL2, ATG5, RPS2P15, ZNF557, MKRN1, EPHA8, INAVA, GALNT4, SLC28A2-AS1, AL355310.1, C2CD4C, ENSG00000279273, KPNA3, ENSG00000232098, CEBPB-AS1, ENSG00000266003, FRS2, GPN2-AS1, ST6GALNAC1, MYCBP, CPEB1-AS1, ATP7A,
PAX5, AKAP3, SCAMP5, C3orf38, TMEM106B, ENSG00000226744, PIAS1, ASIC2, AL136460.1, MIR4519, CLPP, AASS, MMP15, JSRP1, ARFIP1, ENSG00000267228, LINC01960, GFM2, ENSG00000271714, TXLNA, MGST1, AC004263.1, VDAC1, LMF2, LETM1,
SNORD20, CSNK2A1, DPH3, MPPED2, AKAP2, XRCC1, MTCL2, AL360268.1, PSMD12, ZFP69, H2AC15, RRAGD, ADD3, AC138028.4, ZMYM4, TRIM38, LACTB2, RAMACL, SNAPIN, ASTN2-AS1, GATA1, CEP57L1, KCNC1, ENSG00000249955, RPL22,
RPS26P12, IL17RB, TMEM143, FLVCR1, ENSG00000173867, ENSG00000279605, NUTM1, CASC2, SDHD, RNU5B-1, CD46, BMS1P1, Telomerase-vert, CT62, ENSG00000265818, BCAT1, WDR43, TMEM186, ENSG00000231566, SPC24, TTC41P, C21orf58, IFT43, LOC105379109, ENSG00000244211,
AC137579.1, PRPF18, AC132872.1, CIB4, SF3B4, SLC30A1, ENSG00000243440, FLT4, TRIM52, ENSG00000279283, ENSG00000282897, GPATCH8, TAP2, TRBV6-1, ENTPD2, LMAN2, PHF3, PITRM1, NCR1, TVP23A, ENSG00000250770, KNTC1, RAD51-AS1, USP22, AP005432.1,
LINC01234, NOP56P2, NCAM2, KCNMA1-AS2, NSMCE2, AMOTL1, RPAIN, SPTAN1, SRGAP2B, AEN, DLC1, ENSG00000246877, KLF13, ENSG00000225442, TGS1, RASSF4, IFI6, FBXL6, ENSG00000205018, MIEF1, ZNF318, KCNC4-DT, TCF25, PRPSAP2, CAPZA2,
ACSS2, MIR3912, RGCC, ZDHHC3, ARL2, AC138393.3, NBAS, ZNF681, SHPK, ERBB3, CHSY1, CDK16, BRSK2, UCHL3, MIR4505, COX6B2, AFF4, DYNC1LI2, ACTB, LINC02154, ZNF660, GAPDHP56, TMEM169, PUM3, ENSG00000263212,
RNU6-450P, MIR1284, LEAP2, MIR219A1, GGT1, TNNC2, MIR378D2HG, ZNF622, ZWINT, RTF2, GATB, PPIA, HEG1, TRPC1, LINC02130, ENSG00000249345, LRRC75B, SOHLH2, ZNF865, MEIS1, ERGIC1, ABLIM3, CDKN1A, MED28, RAF1,
NPHP3-AS1, PIAS3, ENSG00000250762, GHET1, GALNT17, PRKN, ZNF705A, MIR4795, CLCC1, ZSCAN30, LINC01703, MT-ATP8, FAM227B, SHBG, AKIRIN2, BTK, GULP1, AC004832.5, UBTF, HSPBP1, AC002128.1, ENO3, AC130324.1, STUB1, ENSG00000274381,
GDF11, IQCK, ENSG00000255145, TM2D2, ENSG00000236779, OSGIN1, AC073343.2, LINS1, ENSG00000224911, UBR4, ENSG00000237138, ZNF287, WDR48, PRKD1, TBX18, WNT10B, ENSG00000229970, VPS4A, ENSG00000279555, HPDL, ENSG00000272104, NATD1, SELENOH, PNPLA7, LINC00463,
HSPG2, NECAB3, LINC01944, EDDM13, BBLN, WHAMM, FES, CLDN14-AS1, FOXA3, AC245884.8, RPL21, TMEM134, TMEM120A, TBX2, HIGD1A, ENSG00000237643, ETV3L, IFT80, NHS, DNAJB5, ARHGAP9, ENSG00000266282, SLC25A44, TRIM64C, PALD1,
FCRL3-AS1, CLYBL, LOC124903931, ZNF775, RIOK3, RPS13, MVD, BTNL12P, ENSG00000249930, SUGP2, PARS2, ATP5MFP7, CBLN3, AGFG1, AC002456.1, CPNE7, SYDE1, AP003385.3, MBD2, COX6A1, PRG3, ENSG00000255966, STRN4, PGAP2, NUDT8,
AC006449.2, NPHS1, AL161457.1, GK, ENSG00000272647, SAXO4, MEIS2, VWA8, ENSG00000228917, MYRF, ENSG00000256500, AC244453.2, DNAJC27-AS1, RAB24, GALNT9, HIC1, ARHGAP21, MAN1B1-DT, CATIP, GFRA3, ENSG00000259685, TRIM13, TIMM50, MAT2A, CCDC50,
TIMM44, ENSG00000281010, GPSM3, DRC9, LRAT, SNORD11, AC084018.2, ZSCAN32, LDHA, MIR4279, AZI2, VRTN, PLPP6, DIXDC1, ROBO4, MOB1B, ENSG00000234206, RIIAD1, RNU6-826P, TSEN15, RILPL1, LINC02683, PAX8, LOC100421646, WDR46,
ENSG00000204188, AC020594.1, ELF1, TMPOP2, NSMCE3, RNA5SP448, SAP30L, SSB, GIGYF2, TAF15, LINC01687, SNORA5B, PRODHLP, ZNF34, THNSL1, CSAG4, AKAP8L, TIAM1-AS1, NRIP3, AC011445.1, NAV3, COSMOC, PARP2, DUS1L, ENSG00000255288,
GNGT2, ENSG00000277465, VRK3, TMEM37, ADAMTS7P4, NAA35, MAP2K6, SNHG26, PRKCSH, NIPA1, EMC1, SEMA4G, AC103853.2, ENSG00000130703, MCM8-AS1, XYLT1, KCNN3, CHCHD1, AC232271.1, C2orf66, TOR1AIP1, SFR1, SHFL, TM4SF18, TTC34,
GPT2, BNC2, RBM5-AS1, AC114271.1, STYX, MYOG, CSTPP1, TMEM54, EMP3, SNCAIP, MATCAP2, ENSG00000279584, ENSG00000213003, PLXNB2, CYB5D2, LRATD1, PRANCR, AC090589.2, MARK1, FXR2, SLC50A1, VASP, AC073050.1, GPHRB, GRID1,
ARSI, ZNF566-AS1, MINK1, ENSG00000228817, STAT1, ORMDL1, LOC124904795, NCOA4, SCARNA4, KRTCAP3, LRBA-AS1, AC091133.1, STX17, ASAH2B, LNCMB1, CCDC18, DSN1, PIK3R4, ENSG00000283411, AGTRAP, ZNF780B, FUT9, MIR4506, AK9, MFNG,
TMCC1-DT, SCN9A, C5orf22, AL121970.1, IRX5, ATXN10, ENSG00000283515, TRAJ49, AC239800.2, RNA5SP89, HID1, IPO11, PRDM4, CTBP1-AS, CATSPER2, MILIP, KMT2D, NEU1, RSKR, ACAD10, KIAA1755, TERF2, AL592071.1, PART1, SPATA13,
SLC27A5, GDNF, ENSG00000280211, TTC39B, OSER1, KCNB2, ENSG00000272459, STT3A-AS1, ENSG00000144455, TRAV5, ZNF658, PKP4, MIR1208, FERMT3, TMEM200B, MAT1A, NDUFAF4, ENSG00000214145, FECH, PACS2, ENSG00000228918, GDAP2, RN7SL440P, LOC124901355, CDC42BPA,
HBE1, TSLIG3B, DANCR, SSR4, FTCD, KCNJ5, PPP2R5C, NHLH1, CHAF1B, LINC01513, ENSG00000261077, C1orf198, GHDC, NCAPH, ADAM29, DDX31, CPLANE2, AL392083.1, ARPP19, AL162595.2, SAMD11, BCAR4, AL023693.1, NANP, CCDC174,
RNVU1-19, ZNF423, IGF2BP1, PRR25, UAP1L1, ZBTB26, ENSG00000279879, ATF3, AC005180.1, RNPEP, CMTM5, WDTC1, AGPAT4, GAPT, SPOCD1, CLTA, PRAME, ENSG00000265257, PIANP, LINC01116, KCNJ11, CD63-AS1, IL17D, RNA5SP275, MEAF6,
CASTOR1, RIBC1, RPL32P32, C3, ENSG00000264300, OGFOD1, ABALON, SLIT3, MAST2, PGRMC1, SENP8, R3HDM4, ENSG00000265342, ENSG00000228288, ZNF214, LOC124909376, ENTPD6, KCNK5, JUN, NRIP1, BABAM1, ENSG00000241098, AC004908.2, QKI, HM13-AS1,
RIOK1, ENSG00000265451, GOLIM4, ENSG00000235944, ARMCX6, AC005304.1, GPR179, SLTM, SERPINI2, LMNB2, AC009480.1, RTN3, ENSG00000224012, STIMATE, CNR1, ENSG00000229015, ENSG00000275038, SIRT2, SUCLA2, FTSJ1, HIGD2A, ENSG00000263435, TMEM145, GABRA5, BLOC1S1,
ENSG00000244879, CCNDBP1, HYDIN, TLCD1, RECK, F5, CLK2, MED19, ZNF227, NDUFB11, ZIC1, ZNF653, MRNIP-DT, ENSG00000279758, ODR4, BCL2L11, MIR3667HG, MYPOP, LINC00364, GTF3A, PLEKHG5, USP6NL-AS1, IBA57, FAM78B, LINC02716,
ZDHHC17, EBAG9, SDC4, AC009271.1, LMBR1L, ENSG00000267088, ABHD16A, ABTB3, RND2, CT75, SVIL-AS1, G6PC3, KCNC4, KPTN, SS18L1, RNU6-1216P, DBIL5P, AC013437.1, AL161669.3, BRF1, NEBL, RIMS2, SOX12, ENSG00000251635, AC092295.1,
MYO3B, HELT, CNIH4, LCOR, ENSG00000264116, RNVU1-27, AC090246.1, ANKRD34A, MIRLET7E, AC124016.2, SDE2, CEACAM1, IL20, RASGRF2, TBCD, FAM219A, LENG8, SAR1A, MASTL, RPL34P21, ZNF143-AS1, AC138904.3, ENSG00000271793, ENSG00000260657, SLC35F3,
PEX14, ENSG00000236008, PNMA8B, AC112211.1, IGLV1-36, SALL2, TRIM69, BPGM, MED15P9, CACNB1, LINC01239, ITPR1-DT, ATOH7, IFT46, RXRA, AP1M1, DDX17, AC092118.2, SSX1, GAU1, GLP2R, SEMA3F, RNU2-18P, ENSG00000258301, AC009305.1,
ENSG00000188223, CHRM1, BCR, TMEM209, AC074032.1, ARHGAP27P1-BPTFP1-KPNA2P3, INKA2-AS1, LOC105372747, H4C16, SH3KBP1, KLHL17, ENSG00000267986, MSRA, CHROMR, LINC01231, TNFRSF12A, PSMA6, TRAJ33, MORN5, CECR3, RGL4, LYPD2, LRMDA, LOC124900217, RN7SKP226,
POLR2M, SLC71A2, AC009127.1, IARS2, CNEP1R1, PHF19, TMEM92, RNVU1-3, ENSG00000249406, AC135371.1, TLCD3B, RNU5A-8P, LMTK3, FASTK, LOC124904154, PLIN5, AC009961.1, AC005606.1, KCNA4, FLAD1, ADRA1A, RNU6-137P, ZNF774, ATP2B1, MIR3680-1,
MTPAP, CYRIB, TRIP10, MIR6075, FLT1, LOC127814295, CSMD2, CCDC8, ENSG00000279275, ZCWPW1, AP000781.1, RPS23, IFFO1, HSD17B1P1, ANKRD42-DT, GCSH, DDIT4, ENSG00000280186, ENSG00000232412, DBN1, KCNMB4, GASK1A, GABRA1, ENSG00000228175, TMEM59,
SLC16A14, CPEB3, ACP1, SNX21, LINC01929, HLA-A, TNIP3, DLD, MGAT1, CNGA3, NQO1-AS1, ZFAND5, SLC39A1, KCTD2, RNU6-947P, PORCN, AC003682.1, PIK3R2, SLC40A1, GNG12-AS1, MIR3665, AF129408.1, LBH, IFRD2, JOSD1,
ENSG00000188365, ENSG00000237234, MIAT, ENSG00000225969, ENSG00000277563, TSSK3, ERG28, SBNO2, SLC71A1, SEC24A, FSCN1, ADGRG3, INGX, YBEY, FNDC1, ENSG00000227671, ENSG00000236172, TRAPPC13, AC022007.1, IRF2BPL, SP2, ZNF678, LINC01028, C1orf220, MDN1,
TPMT, VIPAS39, SCARB2, ALOX12, TAS2R10, TRIM33, MIR4715, ENSG00000244541, RNU2-49P, CNBP, GIN1, KRTDAP, EP300, LINC03050, EIF2AK3, GTF3C6, ENSG00000283396, PPP2R2B, AXL, AC019254.1, TPRN, RBISP5, ARHGEF11, CLASP2, CLHC1,
ENSG00000267265, SNX25, TEKTIP1, PCID2, YEATS2, PDXP, ENSG00000174325, TRAJ30, AC211476.2, LINC02324, SNRPD1, MSANTD4, POLE, SCFD2, CXXC4-AS1, ENSG00000226756, LINC02733, TPPP3, ASPHD2, ARHGEF1, EFCAB5, ENSG00000258457, SNHG32, ENSG00000271275, STAU2-AS1,
SNORD86, CBX5, SACK1F, ENSG00000256950, PRRG4, PDRG1, KCNH3, AC095057.2, TUBB, CCDC112, ENSG00000272660, RNA5SP245, SPRED1, SLC6A15, POTEF, NME1-NME2, MREG, MIR4766, MADD-AS1, IL18RAP, KAZN, ENSG00000251357, AC025442.1, MORN1, RABGEF1,
DCPS, H2AC20, ZPR1, TOX2, EIF2B2, EPCAM, MIR3189, LINC00051, TP53, CCT2, RPL9P27, ENSG00000273654, GRSF1, NPEPPSP1, ENSG00000238166, COX10-DT, RRS1-DT, CYBC1, LBHD1, DNAJB9, ZNF773, PRPF38AP2, MAPKAPK5-AS1, ENSG00000260000, ENTPD1-AS1,
RUVBL1-AS1, LRIG2, AAAS, MED24, SLC26A4, ZBTB12, NTMT1, TIMM21, TAF1A-AS1, AC005280.1, GNPTG, RHNO1, FAT3, METTL8, ENSG00000254678, PCED1B, EMC6, AC099681.2, WFDC1, SUCLG2-DT, RANBP9, OIP5, MAMDC2, FBXO9, TNPO1,
DNASE1L1, DIDO1, AC243829.2, ZNF839, OTUB1, LAMTOR4, LINC02863, ENSG00000248949, ENSG00000279771, VANGL1, PAPSS2, TNR, AL445490.1, LEFTY2, BFSP2-AS1, AC001226.1, AC109462.2, ENSG00000260702, ZNF850-DT, CCDC175, LCMT1, HNRNPUL1, CSTF2T, BMP8A, TRA2B,
IDH1, PTGR3, RNFT2, AP002770.1, HJURP, CATSPERH, SRGAP2, FABP3, LRTM2, CDC42SE1, ENSG00000202093, ANAPC16, C10orf90, SLC25A10, MIR4325, ADAMTS3, TOR4A, MTHFR, CHODL, NOA1, AL121772.2, ENSG00000197912, SNORA61, MYBPC2, H2BC8,
TMEM198B, USP45, RN7SL650P, ARHGEF19, TFAP2C, ENSG00000222974, AL365295.1, UBE2L3, ENHO, PALLD, FBH1, AC009118.2, AC016877.3, TAF6, TSPEAR-AS1, TRABD2B, ACYP1, STX7, SCG5, PLCB2, WWTR1, SMC1A, ENSG00000249740, MYL6B, AC002310.4,
RASA1, SLC25A53, WAC, NSMCE4A, ENSG00000178636, HMGN1P12, TMEM11-DT, CLPTM1, MFSD2B, DDI2, ENSG00000280776, LINC01779, ZNF136, ACOT11, EXOC6, THOC5, CDKN2B-AS1, KDM4D, ZFC3H1, DHX58, IDH3G, COLGALT1, AC005736.2, WDR5B-DT, IER3IP1,
WSB2, AL133299.1, BTBD9, ATF7-NPFF, PBXIP1, NOB1, ARHGEF2, DLX5, SPPL2A, EPHA4, AC024575.1, AL807752.2, AL157700.1, ALAS1, NEMP1, TSNAX, AC243585.2, SESN2, AC009088.1, TDRD6, SERINC1, AC008641.1, MZT2A, AP000350.5, AC105227.1,
UBE2G2, LOC124902752, NGLY1, ELF4, SMDT1, C12orf43, RAB40B, ZNF667-AS1, CMC4, ENSG00000262481, ENSG00000249786, RNF139-DT, UST, ZIC5, IMMP2L, ATRX, AC106820.4, LEMD1, GYG2, APP, ENSG00000276784, RBBP7, NXT2, LOC100420658, SNORD36A,
SNN, CHLSN, FAM151B, ENSG00000267383, WWC2, TRMU, UNC5D, MIR4536-1, VMA21, BBS9, ADGRG6, ENSG00000269590, MIR760, AL359397.1, KDM3B, TSPAN32, ENSG00000260650, SELENOT, GRM8-AS1, LINC02272, FNIP2, ENSG00000263020, ENSG00000280321, CCDC136, COL12A1,
P3H2, MAFTRR, SNORA44, MLXIP, ENSG00000227946, WASF1, SNORD60, COXFA4, AL022341.2, ANGPTL6, HACD2, MINDY2, ANKIB1, MIR4678, NTNG2, LOC100420298, LPIN2, CCDC144CP, PFN1, XKR4-AS1, CNNM2, EPHA5, ZNF385C, JKAMP, CHIT1,
GLUD1P3, NTAN1, METTL14, ZC3H4, WDR62, CDHR3, MTMR1, SNAI2, SLC25A34, USP32, TMEM176B, KANSL1, AQP8, ZNF546, ONECUT1, ISL1, SH2B2, EXOC4, AIDA, MAST3, RMND5B, ENSG00000248397, ENSG00000229112, KIAA2013, SLC43A3,
ZNF835, CUL4A, ARPC5, RPL17, GTF2IP4, PHYHIPL, ERI2, TRIB2, CYP20A1, SAYSD1, ENSG00000237126, LTO1, AL157938.2, FAM167A-AS1, HNRNPL, NIFK-AS1, SLC2A5, PLCXD1, RNF125, ENSG00000254888, CCNJL, ENSG00000279923, LINC02282, ENSG00000283221, GABBR1,
ENSG00000253618, AC084864.1, DAP, AL590714.1, TRIM58, KLK2, CD58, ZNF43, SNX18, ENSG00000275674, RNU6-1032P, ENSG00000270861, ID3, SRPRB, GRIK5, MED29, AC008738.1, TDRD7, MARCKS, RSPH3, PRKCB, SMAD4, GART, ENSG00000237978, FCF1,
TRAJ29, CCDC30, AC027307.1, RPLP2, CCDC196, ENSG00000223475, R3HDM1, KPNA7, CCDC60, THSD4, NHERF1, MAP3K9-DT, PPP4R3B, ARF1, TRBV28, ENSG00000198948, PTBP3, TPM3P9, XIAP, HYAL3, KBTBD6, GADD45GIP1, SLC25A26, NGFR, SLC25A13,
PYGB, AC091053.1, VIM, MKRN2, SNORA72, ENSG00000267165, HACD3, EIF4A1, SCYL1, CKAP2L, CT55, CCDC33, PDIA4, CFLAR-AS1, ENSG00000278446, CCDC169, ENSG00000279522, ENSG00000254884, SMIM14, AC009403.2, NSG1, CDC42, CCDC184, ENSG00000268438, TEX264,
ENSG00000224431, MYDGF, TOE1, WASL-DT, MLNR, ZNF184, CRISP1, LINC01878, LOC105371899, LINC02980, AC104532.2, MIR4708, DDX52, EP400P1, STK10, PTPN6, WRN, RARB, MARVELD3, APOBEC3G, ZCCHC4, PHF10, SNF8, CTPS2, DZANK1,
AL662797.1, LINC01503, RDH12, RN7SL55P, ANO2, CCDC116, ENSG00000225813, POLR2J3-UPK3BL2, ENSG00000261067, INPP1, ENSG00000270402, ZGPAT, UGP2, SUMF2, SMIM47, RN7SL737P, ENSG00000215790, MTHFSD, ENSG00000269139, POLR3D, AC090150.2, TENM3, LOC100996437, RN7SKP126, GIRGL,
AC090679.2, FCSK, TLCD3A, BCKDK, CLCNKB, TCF19, TEX261, RCAN1, POLE3, ENSG00000228065, KCNK3, AL109741.3, PIK3C2B, UBE2FP3, IL23R, NARS2, ENSG00000261130, GRN, EIF2S2, CHAD, WEE1, AASDHPPT, RHOA, MAMLD1, AKIP1,
NAA15, FNTA, ZNF235, EPN2, ENSG00000272086, RNU2-3P, BDKRB1, TANGO6, AC098850.2, GAA, DEFB123, SHOX2, TSSK5P, ENSG00000271538, SOCS3-DT, ENSG00000236643, NRBP1, SLC45A3, LRRC7, MIR4453HG, MFAP5, ZNF610, ELOVL6, STAC, IMPDH1P10,
CTNNBIP1, TRAP1, SEMA3D, AC011455.1, LRRC52-AS1, ZW10, ENSG00000274547, RN7SL431P, TMEM258, PARD6B, DLG4, LOC101927344, MIR216A, PAK2, NUP62, MYCL-AS1, LYRM1, SPCS3, UBB, SETD3, ELOB, RASSF8, MIR181A2HG, LOC124900228, LINC02848,
AC026191.1, EEF1G, DNAJC11, ENSG00000283162, AP003498.1, AL078581.4, DCSTAMP, CLDN4, ADGRG1, THAP9, SFXN2, ENSG00000273129, MAD2L1, CLCN4, ENSG00000253429, TTLL5, IRF5P1, MMD, H2BC26, TULP2, DDN, SPRED2, ENSG00000257155, MAP7D3, CHD9,
RN7SK, NRDC, SPTBN2, RMI2, C2orf68, ENSG00000222460, FGF11, AKR1B1, CEP162, NSUN7, LYPD5, RALGPS1, MOSPD3, AC005828.4, DCDC2B, TC2N, QSOX1, MTND1P24, LOC124904116, THBS1, FBXL18, YWHAQ, FRG1-DT, LINC00592, AC093382.1,
AC087190.2, PPP1R27, IFT20, LIMK2, ENSG00000244239, EBPL, FOXJ3, ENSG00000227159, CHMP3, RPL31P38, EIF3I, BEND6, AC016586.1, RBM17, RCOR3, IQANK1, C22orf42, ENSG00000261029, ENSG00000224323, ENSG00000283084, NDUFAF7, LOC124903750, LOC105373418, ATP13A4, ERF,
RPL7L1, SPTLC2, AARD, JCAD, CC2D1A, MLH3, VGF, MIR194-2HG, NPM2, EIF4E1B, JAZF1, PTDSS1, AC100778.3, COQ8B, RNF10, ENSG00000230929, SRCAP-AS1, AC005789.1, AC078802.1, CCNI, MIR6781, ENSG00000279672, CHD6, PTTG1, AL022067.1,
MT-TL1, ATP6V1E1, SH3PXD2B, EMC3, ZC3H6, HEXA-AS1, PANX3, CCT8, PRRC1, PYM1, TPT1, PIRAT1, ZFR, GMDS-DT, MAP2, ENSG00000258568, NUP42, URB1, PDXDC1, ENSG00000226161, AC069148.1, SNAP25-AS1, AARSD1, AL359710.1, SNORD105,
DCAF1, CSGALNACT2-DT, PHOX2A, BBS4, SPTLC1P1, WNK2, TTC39A, AC010761.3, CCDC59, EML5, C15orf62, LOX, GALK2, HDAC1, RN7SKP134, ZFAND1, PNN-AS1, LINC01508, RBM10, MANEA-DT, HSPA5, RNU6-1121P, LAP3, GALNT12, GCDH,
AC008403.3, AC021549.1, CPLX4, ANXA13, FBXO42, MOV10L1, ENSG00000278977, LINC00847, EFCAB14-AS1, NR2F2, TESMIN, ZNF503-AS1, ENSG00000279409, TMEM126A, EEF1E1, RNU6-900P, HMCN1, ENSG00000249249, XYLT2, ENSG00000226340, C21orf91, LDLRAP1, IPO8, CPSF4, BCAN-AS2,
MRI1, ENSG00000257905, MUC12-AS1, ENSG00000222343, R3HCC1, NUTM2B-AS1, RPL7P25, BARHL2, ENSG00000254064, RPL36A-HNRNPH2, FCGR2A, ENSG00000248101, ATP13A5, VEZT, MROH8, LMAN1L, RHBDL1, LNX2, ATP2B1-AS1, GLRX2, AMIGO3, RGPD8, ENSG00000254518, RASSF8-AS1, ALG10,
ENSG00000231154, AC074050.2, LOC124904613, API5, ENSG00000262001, FNDC3B, SYP-AS1, LOC101928894, THTPA, MIR375, THYN1, AP5B1, OSR1, VKORC1, KRTAP12-1, LINC02002, RBMS3-AS3, ABHD14A, AC005529.1, MEIG1, FOXD3-AS1, ENSG00000273596, B3GAT1-DT, MCCD1, HKDC1,
LINC01482, RSPH14, FREY1, AL645608.1, DTNBP1, CGB7, LHX8, CHN1, LINC01363, TLE6, TPD52L2, TMCC3, RPL18, RBAK-RBAKDN, RPS21-DT, ZEB2-AS1, MATK, ENSG00000262619, ENSG00000261487, SLC30A4, RNF170, ARFGEF1, ZNF33B, WDR77, ENSG00000271002,
NHP2, MSL3, TMEM165, RXRB, MAN2B1, ZNF488, AC106789.1, RRP8, CACNB2, MIR4522, SNTA1, RNF113A, SSR2, MUC1, LHFPL6, SCAANT1, Z93241.1, GNAS, ZKSCAN1, MIF4GD, CCAR2, ARHGAP20, CHAMP1, ZNF395, LEO1,
ENSG00000254275, STAU1, RBMS3-AS2, AC112907.3, VTRNA1-1, SPTBN4, KLHL18, PITHD1, TRABD-AS1, MIEN1, CNPY4, ZNF700, LOC124904580, TMEM167B-DT, IRF6, SLC29A4, WDR73, AC097634.2, H2BC16P, ENSG00000280406, ENSG00000269026, SNORA63, GAPDHP16, FBL, SNURF,
CENPF, CACNG5, DHFR, AC100791.2, PLCD1, DDX11L17, INPP5E, LOC100421116, RNU6-1099P, PLS1, PLD6, PI3, STRADA, TBL1XR1, ENSG00000235354, MMP11, IFT52, ZFP82, TTI1, CCDC7, ENSG00000255992, ENSG00000258674, ENSG00000273049, ARMC5, ENSG00000258592,
KAT8, ALS2, TOP1, DPYSL2, CHCHD6, ABCC10, TTC4, RANGRF, TRIM68, SLC43A2, LRRC1, CMAS, ENSG00000272057, BCRP8, LINC02709, LINC01446, ENSG00000261595, MROH2A, LRRN4CL, SAMD3, DGAT1, GLIPR2, snoZ196, JAGN1, SRBD1,
ZNF316, ULK4, ENSG00000253720, ERH, SLC25A35, DHX16, PHYH, NRBF2, AC053503.5, ENSG00000203321, XRCC2, TAS1R3, ZNF431, TCIRG1, ENSG00000283590, IFT56, SERPINB6, ENSG00000214999, CARMIL3, MPHOSPH9, BTNL9, MTFMT, UBE4B, OLFM1, KLHL9,
SLC16A4, ADAMTSL2, ENPP7P7, CCDC126, RDH5, ENSG00000276670, DARS1-AS1, CETN3-AS1, AC104984.5, EOMES, PTBP1, RNU6-758P, DPF3, ENSG00000228252, SIX4, PLAU, RNA5SP432, CHRNA5, ENSG00000261002, OTUB2, TMEM79, NIPBL, MIR4705, IKZF2, RPS4X,
AL159169.2, PAWR, FPGT-TNNI3K, RBBP5, LIMA1, PPIAP36, ZNF611, ENSG00000180172, ENSG00000220347, MRPS31, ASB16-AS1, ENSG00000132204, AC013726.1, LMNB1, ZNF540, MIR1224, LOC105372295, COX7B, ITGB2-AS1, GRIK1-AS3, ENSG00000279711, TSPAN31, TLX3, PEBP1, ENSG00000235021,
CENPT, MYH9-DT, TOMM20, SESN3, LINC01260, AL139317.3, ENSG00000230124, ENSG00000230565, AGER, ZDHHC24, RNF26, ACP5, ZNF8-ERVK3-1, SMKR1, CA5BP1, LINC01128, MIR4665, ZNF592, LINC02583, PRP4K, SSC5D, MIR125A, EOLA1-DT, ENSG00000278419, MXRA8,
ZC3HAV1, ARFGEF3, RHOV, DNAJC2, GPR21, AP3S2, CCDC40, GCATP1, AC011461.1, CSNK2B, CBL, CHURC1-FNTB, YIPF4, ETNK2, KCP, SFI1, RBM5, ENSG00000237580, UNC79, KCTD18, SIRAL2, DDX25, ENSG00000279641, TAF13, DLEU2,
ZSCAN29, MIR3180-4, IL15RA, TUBGCP6, ENSG00000258999, AZGP1P2, CHAC1, ALDH1A3-AS1, ATP5F1D, ZBED3-AS1, RPL30P1, BDKRB2, GRK1, RNF111, PCDH15, ADIPOR2, LINC01479, MIR641, EPDR1, TAOK1, LINC01229, SERPINF1, CDKL2, COA5, YPEL2,
ENSG00000238287, FEV, SLC19A2, KRT15, ADCY6, LIX1L, CDC25A, AC134772.1, AC090948.1, SLC16A10, CASD1, LINC02363, ENSG00000279865, ZDHHC14, ENSG00000269476, OR11L1, ZNF219, PITX2, AC073987.1, EML3, RNF19A, CAPN15, RECQL5, EIF3H, FAUP4,
AC011498.1, BAALC, RN7SKP187, GUSBP5, RNASEH2A, MOB3B, ENSG00000279364, BCOR, PRELID3B, SEC24C, POMGNT1, SYCP2L, AC015849.3, ENSG00000268186, FIGN, RALYL, TMEM265, AMOTL2, OSMR, ZNF629, KLF11, NANOS1, ENSG00000204872, C6orf47, GCN1,
RHOC, AL360295.1, CCDC82, ENSG00000254554, MCF2L2, WDR83, RHOBTB1, VGLL2, ENSG00000270249, CAMKK2, COL21A1, THBS4, FBXO10, ENSG00000257426, SCO1, MBTPS2, APOBEC4, PCDH18, MROH6, ENSG00000257065, LAMB3, RPL17-C18orf32, TELO2, KMT2B, KCNH2,
ELMOD2, ENSG00000249623, CIC, AC008705.2, ST8SIA2, COQ6, KRIT1, AL161785.3, RAP1GAP, EXOSC9, RC3H1-DT, ENSG00000223797, TMEM80, FAM174A, ZNF621, ADAMTSL5, ZNF56P, SNRPF-DT, MAEA, THAP4, LINC02932, MTHFD1L, PPIAP68, LOC124900339, SLC2A3,
GLT1D1, ENSG00000279503, SETDB1, ALG5, TRIM5, RNA5SP162, ENSG00000214826, RNU1-8P, F12, AC064807.3, ENSG00000265833, COL23A1, KITLG, CNTROB, ZNFX1, ZDHHC7, C7, ZNF679, CCNB1IP1, GPHN, H6PD, NUDT6, RBP5, VN1R68P, PRKCG,
SLIT2, DPM1, ENSG00000253413, RPL34-DT, VASN, GUSB, APBB1, CLN6, VPS26C, TMEM106C, PDZRN3-AS1, MICAL3, MIRLET7A1HG, BAG5, AC104758.5, PBK, ADAM23, LOC124904072, ENSG00000263709, NCOA1, TRAPPC3, HDAC4, ENSG00000267676, WFS1, CYSRT1

Factor: NEUROD1 (neuronal differentiation 1)
